Organism: Homo sapiens
Source: Human Phenotype Ontology gene annotations

Genes with this phenotype in their diseases (137):
- ABCA4 (ATP binding cassette subfamily A member 4): Cone rod dystrophy (ORPHA:1872, frequent); Retinitis pigmentosa (ORPHA:791, frequent)
- ADAM9 (ADAM metallopeptidase domain 9): Cone rod dystrophy (ORPHA:1872, frequent)
- AGBL5 (AGBL carboxypeptidase 5): Retinitis pigmentosa (ORPHA:791, frequent)
- AHI1 (Abelson helper integration site 1): Retinitis pigmentosa (ORPHA:791, frequent)
- AHR (aryl hydrocarbon receptor): Retinitis pigmentosa (ORPHA:791, frequent)
- AIPL1 (AIP like 1 HSP90 co-chaperone): Cone rod dystrophy (ORPHA:1872, frequent); Leber congenital amaurosis (ORPHA:65, frequent)
- ALMS1 (ALMS1 centrosome and basal body associated protein): Leber congenital amaurosis (ORPHA:65, frequent)
- ARHGEF18 (Rho/Rac guanine nucleotide exchange factor 18): Retinitis pigmentosa (ORPHA:791, frequent)
- ARL2BP (ARF like GTPase 2 binding protein): Retinitis pigmentosa (ORPHA:791, frequent)
- ARL3 (ARF like GTPase 3): Retinitis pigmentosa (ORPHA:791, frequent)
- ARL6 (ARF like GTPase 6): Retinitis pigmentosa (ORPHA:791, frequent)
- ATF6 (activating transcription factor 6): Cone rod dystrophy (ORPHA:1872, frequent)
- BBS1 (Bardet-Biedl syndrome 1): Retinitis pigmentosa (ORPHA:791, frequent)
- BBS2 (Bardet-Biedl syndrome 2): Retinitis pigmentosa (ORPHA:791, frequent)
- BEST1 (bestrophin 1): Retinitis pigmentosa (ORPHA:791, frequent)
- CA4 (carbonic anhydrase 4): Retinitis pigmentosa (ORPHA:791, frequent)
- CABP4 (calcium binding protein 4): Leber congenital amaurosis (ORPHA:65, frequent)
- CACNA1F (calcium voltage-gated channel subunit alpha1 F): Cone rod dystrophy (ORPHA:1872, frequent)
- CACNA2D4 (calcium voltage-gated channel auxiliary subunit alpha2delta 4): Cone rod dystrophy (ORPHA:1872, frequent)
- CC2D2A (coiled-coil and C2 domain containing 2A): Retinitis pigmentosa (ORPHA:791, frequent)
- CDHR1 (cadherin related family member 1): Cone rod dystrophy (ORPHA:1872, frequent); Retinitis pigmentosa (ORPHA:791, frequent)
- CEP290 (centrosomal protein 290): Leber congenital amaurosis (ORPHA:65, frequent)
- CERKL (CERK like autophagy regulator): Retinitis pigmentosa (ORPHA:791, frequent)
- CFAP20 (cilia and flagella associated protein 20): Retinitis pigmentosa (ORPHA:791, frequent)
- CFAP410 (cilia and flagella associated protein 410): Cone rod dystrophy (ORPHA:1872, frequent)
- CFAP418 (cilia and flagella associated protein 418): Cone rod dystrophy (ORPHA:1872, frequent); Retinitis pigmentosa (ORPHA:791, frequent)
- CLRN1 (clarin 1): Retinitis pigmentosa (ORPHA:791, frequent)
- CNGA1 (cyclic nucleotide gated channel subunit alpha 1): Retinitis pigmentosa (ORPHA:791, frequent)
- CNGA3 (cyclic nucleotide gated channel subunit alpha 3): Cone rod dystrophy (ORPHA:1872, frequent)
- CNGB1 (cyclic nucleotide gated channel subunit beta 1): Retinitis pigmentosa (ORPHA:791, frequent)
- COQ8B (coenzyme Q8B): Retinitis pigmentosa (ORPHA:791, frequent)
- CRB1 (crumbs cell polarity complex component 1): Leber congenital amaurosis (ORPHA:65, frequent); Retinitis pigmentosa (ORPHA:791, frequent)
- CRX (cone-rod homeobox): Cone rod dystrophy (ORPHA:1872, frequent); Leber congenital amaurosis (ORPHA:65, frequent); Retinitis pigmentosa (ORPHA:791, frequent)
- DHDDS (dehydrodolichyl diphosphate synthase subunit): Retinitis pigmentosa (ORPHA:791, frequent)
- DHX38 (DEAH-box helicase 38): Retinitis pigmentosa (ORPHA:791, frequent)
- DRAM2 (DNA damage regulated autophagy modulator 2): Cone rod dystrophy (ORPHA:1872, frequent)
- EYS (EGF-like photoreceptor maintenance factor): Retinitis pigmentosa (ORPHA:791, frequent)
- FAM161A (FAM161 centrosomal protein A): Retinitis pigmentosa (ORPHA:791, frequent)
- FOXC1 (forkhead box C1): Isolated aniridia (ORPHA:250923, frequent)
- FSCN2 (fascin actin-bundling protein 2, retinal): Retinitis pigmentosa (ORPHA:791, frequent)
- FSD1L (fibronectin type III and SPRY domain containing 1 like): Cone rod dystrophy (ORPHA:1872, frequent); Retinitis pigmentosa (ORPHA:791, frequent)
- GDF6 (growth differentiation factor 6): Leber congenital amaurosis (ORPHA:65, frequent)
- GUCA1A (guanylate cyclase activator 1A): Cone rod dystrophy (ORPHA:1872, frequent)
- GUCA1B (guanylate cyclase activator 1B): Retinitis pigmentosa (ORPHA:791, frequent)
- GUCY2D (guanylate cyclase 2D, retinal): Cone rod dystrophy (ORPHA:1872, frequent); Leber congenital amaurosis (ORPHA:65, frequent)
- HGSNAT (heparan-alpha-glucosaminide N-acetyltransferase): Retinitis pigmentosa (ORPHA:791, frequent)
- HKDC1 (hexokinase domain containing 1): Retinitis pigmentosa (ORPHA:791, frequent)
- IDH3A (isocitrate dehydrogenase (NAD(+)) 3 catalytic subunit alpha): Retinitis pigmentosa (ORPHA:791, frequent)
- IDH3B (isocitrate dehydrogenase (NAD(+)) 3 non-catalytic subunit beta): Retinitis pigmentosa (ORPHA:791, frequent)
- IFT140 (intraflagellar transport 140): Leber congenital amaurosis (ORPHA:65, frequent); Retinitis pigmentosa (ORPHA:791, frequent)
- IFT172 (intraflagellar transport 172): Retinitis pigmentosa (ORPHA:791, frequent)
- IFT43 (intraflagellar transport 43): Retinitis pigmentosa (ORPHA:791, frequent)
- IFT88 (intraflagellar transport 88): Retinitis pigmentosa (ORPHA:791, frequent)
- IMPDH1 (inosine monophosphate dehydrogenase 1): Leber congenital amaurosis (ORPHA:65, frequent); Retinitis pigmentosa (ORPHA:791, frequent)
- IMPG1 (interphotoreceptor matrix proteoglycan 1): Retinitis pigmentosa (ORPHA:791, frequent)
- IMPG2 (interphotoreceptor matrix proteoglycan 2): Retinitis pigmentosa (ORPHA:791, frequent)
- IQCB1 (IQ motif containing B1): Leber congenital amaurosis (ORPHA:65, frequent)
- KCNJ13 (potassium inwardly rectifying channel subfamily J member 13): Leber congenital amaurosis (ORPHA:65, frequent)
- KIAA1549 (KIAA1549): Retinitis pigmentosa (ORPHA:791, frequent)
- KIZ (kizuna centrosomal protein): Retinitis pigmentosa (ORPHA:791, frequent)
- KLHL7 (kelch like family member 7): Retinitis pigmentosa (ORPHA:791, frequent)
- LCA5 (lebercilin LCA5): Leber congenital amaurosis (ORPHA:65, frequent)
- LRAT (lecithin retinol acyltransferase): Leber congenital amaurosis (ORPHA:65, frequent); Retinitis pigmentosa (ORPHA:791, frequent)
- MAK (male germ cell associated kinase): Retinitis pigmentosa (ORPHA:791, frequent)
- MERTK (MER proto-oncogene, tyrosine kinase): Retinitis pigmentosa (ORPHA:791, frequent)
- MFSD8 (major facilitator superfamily domain containing 8): Cone rod dystrophy (ORPHA:1872, frequent)
- NEK2 (NIMA related kinase 2): Retinitis pigmentosa (ORPHA:791, frequent)
- NMNAT1 (nicotinamide nucleotide adenylyltransferase 1): Cone rod dystrophy (ORPHA:1872, frequent); Leber congenital amaurosis (ORPHA:65, frequent)
- NR2E3 (nuclear receptor subfamily 2 group E member 3): Retinitis pigmentosa (ORPHA:791, frequent)
- NRL (neural retina leucine zipper): Retinitis pigmentosa (ORPHA:791, frequent)
- OFD1 (OFD1 centriole and centriolar satellite protein): Retinitis pigmentosa (ORPHA:791, frequent)
- OPN1LW (opsin 1, long wave sensitive): Cone rod dystrophy (ORPHA:1872, frequent)
- OPN1MW (opsin 1, medium wave sensitive): Cone rod dystrophy (ORPHA:1872, frequent)
- OTX2 (orthodenticle homeobox 2): Leber congenital amaurosis (ORPHA:65, frequent)
- PAX6 (paired box 6): Isolated aniridia (ORPHA:250923, frequent)
- PCARE (photoreceptor cilium actin regulator): Retinitis pigmentosa (ORPHA:791, frequent)
- PCYT1A (phosphate cytidylyltransferase 1A, choline): Leber congenital amaurosis (ORPHA:65, frequent)
- PDE6A (phosphodiesterase 6A): Retinitis pigmentosa (ORPHA:791, frequent)
- PDE6B (phosphodiesterase 6B): Retinitis pigmentosa (ORPHA:791, frequent)
- PDE6G (phosphodiesterase 6G): Retinitis pigmentosa (ORPHA:791, frequent)
- PITPNM3 (PITPNM family member 3): Cone rod dystrophy (ORPHA:1872, frequent)
- POC1B (POC1 centriolar protein B): Cone rod dystrophy (ORPHA:1872, frequent)
- POMGNT1 (protein O-linked mannose N-acetylglucosaminyltransferase 1 (beta 1,2-)): Retinitis pigmentosa (ORPHA:791, frequent)
- PRCD (photoreceptor disc component): Retinitis pigmentosa (ORPHA:791, frequent)
- PROM1 (prominin 1): Cone rod dystrophy (ORPHA:1872, frequent); Retinitis pigmentosa (ORPHA:791, frequent)
- PRPF3 (pre-mRNA processing factor 3): Retinitis pigmentosa (ORPHA:791, frequent)
- PRPF31 (pre-mRNA processing factor 31): Retinitis pigmentosa (ORPHA:791, frequent)
- PRPF4 (pre-mRNA splicing tri-snRNP complex factor PRPF4): Retinitis pigmentosa (ORPHA:791, frequent)
- PRPF6 (pre-mRNA processing factor 6): Retinitis pigmentosa (ORPHA:791, frequent)
- PRPF8 (pre-mRNA processing factor 8): Retinitis pigmentosa (ORPHA:791, frequent)
- PRPH2 (peripherin 2): Cone rod dystrophy (ORPHA:1872, frequent); Leber congenital amaurosis (ORPHA:65, frequent); Retinitis pigmentosa (ORPHA:791, frequent)
- RAB28 (RAB28, member RAS oncogene family): Cone rod dystrophy (ORPHA:1872, frequent)
- RAX2 (retina and anterior neural fold homeobox 2): Cone rod dystrophy (ORPHA:1872, frequent)
- RBP3 (retinol binding protein 3): Retinitis pigmentosa (ORPHA:791, frequent)
- RD3 (RD3 regulator of GUCY2D): Leber congenital amaurosis (ORPHA:65, frequent)
- RDH12 (retinol dehydrogenase 12): Leber congenital amaurosis (ORPHA:65, frequent); Retinitis pigmentosa (ORPHA:791, frequent)
- REEP6 (receptor accessory protein 6): Retinitis pigmentosa (ORPHA:791, frequent)
- RGR (retinal G protein coupled receptor): Retinitis pigmentosa (ORPHA:791, frequent)
- RHO (rhodopsin): Retinitis pigmentosa (ORPHA:791, frequent)
- RIMS1 (regulating synaptic membrane exocytosis 1): Cone rod dystrophy (ORPHA:1872, frequent)
- RLBP1 (retinaldehyde binding protein 1): Retinitis pigmentosa (ORPHA:791, frequent)
- RNU4-2 (RNA, U4 small nuclear 2): Retinitis pigmentosa (ORPHA:791, frequent)
- RNU6-1 (RNA, U6 small nuclear 1): Retinitis pigmentosa (ORPHA:791, frequent)
- RNU6-2 (RNA, U6 small nuclear 2): Retinitis pigmentosa (ORPHA:791, frequent)
- RNU6-8 (RNA, U6 small nuclear 8): Retinitis pigmentosa (ORPHA:791, frequent)
- RNU6-9 (RNA, U6 small nuclear 9): Retinitis pigmentosa (ORPHA:791, frequent)
- ROM1 (retinal outer segment membrane protein 1): Retinitis pigmentosa (ORPHA:791, frequent)
- RP1 (RP1 axonemal microtubule associated): Retinitis pigmentosa (ORPHA:791, frequent)
- RP1L1 (RP1 like 1): Retinitis pigmentosa (ORPHA:791, frequent)
- RP2 (RP2 activator of ARL3 GTPase): Retinitis pigmentosa (ORPHA:791, frequent)
- RP9 (RP9 pre-mRNA splicing factor): Retinitis pigmentosa (ORPHA:791, frequent)
- RPE65 (retinoid isomerohydrolase RPE65): Leber congenital amaurosis (ORPHA:65, frequent); Retinitis pigmentosa (ORPHA:791, frequent)
- RPGR (retinitis pigmentosa GTPase regulator): Cone rod dystrophy (ORPHA:1872, frequent); Retinitis pigmentosa (ORPHA:791, frequent)
- RPGRIP1 (RPGR interacting protein 1): Cone rod dystrophy (ORPHA:1872, frequent); Leber congenital amaurosis (ORPHA:65, frequent)
- SAG (S-antigen visual arrestin): Retinitis pigmentosa (ORPHA:791, frequent)
- SAXO6 (stabilizer of axonemal microtubules 6): Retinitis pigmentosa (ORPHA:791, frequent)
- SCAPER (S-phase cyclin A associated protein in the ER): Retinitis pigmentosa (ORPHA:791, frequent)
- SEMA4A (semaphorin 4A): Cone rod dystrophy (ORPHA:1872, frequent); Retinitis pigmentosa (ORPHA:791, frequent)
- SLC7A14 (solute carrier family 7 member 14): Retinitis pigmentosa (ORPHA:791, frequent)
- SNRNP200 (small nuclear ribonucleoprotein U5 subunit 200): Retinitis pigmentosa (ORPHA:791, frequent)
- SPATA7 (spermatogenesis associated 7): Leber congenital amaurosis (ORPHA:65, frequent); Retinitis pigmentosa (ORPHA:791, frequent)
- TLCD3B (TLC domain containing 3B): Cone rod dystrophy (ORPHA:1872, frequent)
- TMEM216 (transmembrane protein 216): Retinitis pigmentosa (ORPHA:791, frequent)
- TOPORS (TOP1 binding arginine/serine rich protein, E3 ubiquitin ligase): Retinitis pigmentosa (ORPHA:791, frequent)
- TRIM44 (TRIM family member 44): Isolated aniridia (ORPHA:250923, frequent)
- TTC8 (tetratricopeptide repeat domain 8): Retinitis pigmentosa (ORPHA:791, frequent)
- TTLL5 (tubulin tyrosine ligase like 5): Cone rod dystrophy (ORPHA:1872, frequent)
- TUB (TUB bipartite transcription factor): Retinitis pigmentosa (ORPHA:791, frequent)
- TUBB4B (tubulin beta 4B class IVb): Leber congenital amaurosis (ORPHA:65, frequent)
- TULP1 (TUB like protein 1): Leber congenital amaurosis (ORPHA:65, frequent); Retinitis pigmentosa (ORPHA:791, frequent)
- UBAP1L (ubiquitin associated protein 1 like): Cone rod dystrophy (ORPHA:1872, frequent)
- UNC119 (unc-119 lipid binding chaperone): Cone rod dystrophy (ORPHA:1872, frequent)
- USH2A (usherin): Retinitis pigmentosa (ORPHA:791, frequent)
- USP45 (ubiquitin specific peptidase 45): Leber congenital amaurosis (ORPHA:65, frequent)
- VCAN (versican): Wagner disease (ORPHA:898, frequent)
- ZNF408 (zinc finger protein 408): Retinitis pigmentosa (ORPHA:791, frequent)
- ZNF513 (zinc finger protein 513): Retinitis pigmentosa (ORPHA:791, frequent)

Genes in whose patients this phenotype was looked for and not seen (1):
- RP1L1 : occult macular dystrophy (OMIM:613587, 0/16)

Further genes annotated to more specific terms (24):
RDH5, PDE6C, GNAT2, RS1, KIF3B, ALG3, CYP4V2, NUP54, OPN1SW, LRIT3, PDE6H, PPT1, PEX12, CNGB3, MT-ATP6, CLN3, ACOX1, ADAR, LARGE1, GRK1, MCOLN1, TBC1D32, NUP62, MFRP

Phenotype: Abnormal full-field electroretinogram
An anomaly observed by full-field electroretinogram (ffERG). The ffERG measures the light-induced electrical activity of the retina at the corneal surface. Specifically, the ffERG records the global or total retinal electrical response to a full-field (Ganzfield) light stimulus. Isolation of the rod and cone components has important diagnostic value in differentiating between various retinal diseases. Modifying the properties of the light-stimulus (wavelength, strength, and flicker rate) as well as the adaptive state of the retina can separate the rod and cone functions of the ffERG.
Identifier: HP:0030466
Parent terms: is a Abnormal electroretinogram
Child terms with annotated genes: Abnormal light-adapted electroretinogram (13); Abnormal light- and dark-adapted electroretinogram (39); Abnormal dark-adapted electroretinogram (12)
